GO term: cholinergic synapse
Species: Homo sapiens
Database: Gene Ontology annotations
Description: A synapse that uses acetylcholine as a neurotransmitter.
Identifier: GO:0098981
Parent terms: is a synapse
Aspect: cellular component
Evidence codes: IBA biological aspect of ancestor; IDA direct assay; IEA electronic annotation; IMP mutant phenotype

Genes annotated directly (3):
- CHRNA7 (cholinergic receptor nicotinic alpha 7 subunit): is active in, IBA; IEA
- PLD1 (phospholipase D1): is active in, IDA PMID:11752468; IMP PMID:11752468
- CHRFAM7A (CHRNA7 (exons 5-10) and FAM7A (exons A-E) fusion): is active in, IBA

Genes annotated directly: is active in, IEA (13):
NEFL CHRNB4 CHRNA10 CHRNA5 BRSK1 KCNB1 GPR151 CHRM1 ANO6 CHRNA9 DLGAP4 DLGAP3 CHRM2
